microRNA set: erythrocyte maturation (GO:0043249)
Species: Homo sapiens
Database: miEAA, GO Annotations indirect mature

microRNAs (185):
hsa-miR-6795-5p hsa-miR-590-3p hsa-miR-3614-5p hsa-miR-125a-5p hsa-miR-92b-3p hsa-miR-372-5p hsa-miR-877-3p hsa-miR-4671-3p hsa-miR-6863 hsa-miR-3175 hsa-miR-4435 hsa-miR-6769a-5p hsa-miR-526b-3p hsa-miR-335-3p hsa-miR-371b-5p hsa-miR-7111-5p hsa-miR-1302 hsa-miR-216b-5p hsa-miR-410-3p hsa-miR-6864-3p hsa-miR-4473 hsa-miR-544b hsa-miR-6747-5p hsa-miR-541-3p hsa-miR-342-5p
hsa-miR-4295 hsa-miR-126-5p hsa-miR-296-3p hsa-miR-6886-5p hsa-miR-513c-3p hsa-miR-6805-5p hsa-miR-1185-1-3p hsa-miR-4790-5p hsa-miR-5696 hsa-miR-4328 hsa-miR-194-3p hsa-miR-6742-5p hsa-miR-2277-5p hsa-miR-3667-3p hsa-miR-548az-5p hsa-miR-6887-5p hsa-miR-374a-5p hsa-miR-106a-5p hsa-miR-1185-2-3p hsa-miR-6500-3p hsa-miR-1250-3p hsa-miR-8070 hsa-miR-4668-3p hsa-miR-374b-5p hsa-miR-548t-5p
hsa-miR-6737-5p hsa-miR-6812-5p hsa-miR-4649-5p hsa-miR-4742-3p hsa-miR-92a-2-5p hsa-miR-6812-3p hsa-miR-4775 hsa-miR-4524a-3p hsa-miR-940 hsa-miR-6756-5p hsa-miR-608 hsa-miR-374a-3p hsa-miR-16-5p hsa-miR-6764-5p hsa-miR-4786-5p hsa-miR-6515-5p hsa-miR-6729-5p hsa-miR-4664-5p hsa-miR-4796-5p hsa-miR-6889-5p hsa-miR-4443 hsa-miR-130b-3p hsa-miR-7113-5p hsa-miR-6798-5p hsa-miR-130a-3p
hsa-miR-17-5p hsa-miR-4501 hsa-miR-6825-5p hsa-miR-5094 hsa-miR-373-5p hsa-miR-1207-5p hsa-miR-93-5p hsa-miR-5011-5p hsa-miR-4298 hsa-miR-1470 hsa-miR-520e-3p hsa-miR-20a-5p hsa-miR-144-3p hsa-miR-4286 hsa-miR-361-5p hsa-miR-4329 hsa-miR-6848-5p hsa-miR-5698 hsa-miR-571 hsa-miR-6868-3p hsa-miR-4423-5p hsa-miR-4795-3p hsa-miR-6870-5p hsa-miR-6846-5p hsa-miR-8089
hsa-miR-216a-5p hsa-miR-504-3p hsa-miR-4479 hsa-miR-6769b-5p hsa-miR-4525 hsa-miR-4651 hsa-miR-2467-3p hsa-miR-7155-5p hsa-miR-4685-5p hsa-miR-6879-3p hsa-miR-3615 hsa-miR-454-3p hsa-miR-4723-5p hsa-miR-4648 hsa-miR-222-3p hsa-miR-656-3p hsa-miR-20b-5p hsa-miR-4283 hsa-miR-4324 hsa-miR-206 hsa-miR-4469 hsa-miR-3163 hsa-miR-4315 hsa-miR-6766-5p hsa-miR-4656
hsa-miR-769-5p hsa-miR-6808-5p hsa-miR-193b-3p hsa-miR-150-5p hsa-miR-301b-3p hsa-miR-106b-5p hsa-let-7f-2-3p hsa-miR-153-5p hsa-miR-629-5p hsa-miR-100-5p hsa-miR-4514 hsa-miR-665 hsa-miR-4323 hsa-miR-3606-3p hsa-miR-6089 hsa-miR-4667-3p hsa-miR-6734-3p hsa-miR-616-5p hsa-miR-3677-5p hsa-miR-139-3p hsa-miR-6823-5p hsa-miR-500b-3p hsa-miR-3184-3p hsa-miR-654-5p hsa-miR-301a-3p
hsa-miR-3666 hsa-miR-4713-3p hsa-miR-4763-3p hsa-miR-1915-3p hsa-miR-6893-5p hsa-miR-519d-3p hsa-miR-579-3p hsa-miR-4692 hsa-miR-4264 hsa-miR-1277-5p hsa-miR-4484 hsa-miR-513a-3p hsa-miR-6083 hsa-miR-101-3p hsa-miR-6837-5p hsa-miR-6819-5p hsa-miR-26b-5p hsa-miR-186-3p hsa-miR-3672 hsa-miR-185-3p hsa-miR-190a-3p hsa-miR-656-5p hsa-miR-335-5p hsa-miR-5010-5p hsa-miR-371a-5p
hsa-miR-4768-3p hsa-miR-5693 hsa-miR-122b-5p hsa-miR-1-3p hsa-miR-637 hsa-miR-3678-3p hsa-miR-4797-3p hsa-miR-664b-3p hsa-miR-873-5p hsa-miR-1200
